Organism: Xenopus tropicalis
Source: Alliance of Genome Resources disease annotations
Evidence codes: IEA electronic annotation

Associated genes (38):
- apc (adenomatous polyposis coli): implicated via orthology, IEA based on APC (Hsa)
- slc7a5 (solute carrier family 7 member 5): marker via orthology, IEA based on SLC7A5 (Hsa)
- rnf43 (ring finger protein 43): implicated via orthology, IEA based on RNF43 (Hsa)
- rac1 (Rac family small GTPase 1): marker via orthology, IEA based on RAC1 (Hsa)
- LOC105946938 (interleukin-1 beta-like): marker via orthology, IEA based on IL1B (Hsa)
- hnrnpa0 (heterogeneous nuclear ribonucleoprotein A0): marker via orthology, IEA based on HNRNPA0 (Hsa)
- ptpn13 (protein tyrosine phosphatase non-receptor type 13): marker via orthology, IEA based on PTPN13 (Hsa)
- amigo2 (adhesion molecule with Ig-like domain 2): marker via orthology, IEA based on AMIGO2 (Hsa)
- apoc1 (apolipoprotein C-I): marker via orthology, IEA based on APOC1 (Hsa)
- cat.3 (catalase, gene 3): marker via orthology, IEA based on CAT (Hsa)
- irf1 (interferon regulatory factor 1): implicated via orthology, IEA based on IRF1 (Hsa)
- stat5b (signal transducer and activator of transcription 5B): marker via orthology, IEA based on STAT5A (Hsa), STAT5B (Hsa)
- pole (polymerase (DNA directed), epsilon, catalytic subunit): implicated via orthology, IEA based on POL2 (Sce)
- xpo1 (exportin 1): marker via orthology, IEA based on XPO1 (Hsa)
- ubr5 (ubiquitin protein ligase E3 component n-recognin 5): implicated via orthology, IEA based on UBR5 (Hsa)
- plce1 (phospholipase C epsilon 1): implicated via orthology, IEA based on PLCE1 (Hsa)
- cat.2 (catalase, gene 2): marker via orthology, IEA based on CAT (Hsa)
- il6 (interleukin 6): marker via orthology, IEA based on IL6 (Hsa)
- cat (catalase, gene 1): marker via orthology, IEA based on CAT (Hsa)
- rnaset2 (ribonuclease T2): marker via orthology, IEA based on RNASET2 (Hsa)
- alx4 (ALX homeobox 4): marker via orthology, IEA based on ALX4 (Hsa)
- gpx4 (glutathione peroxidase 4): marker via orthology, IEA based on GPX4 (Hsa)
- kmt2d (lysine methyltransferase 2D): implicated via orthology, IEA based on KMT2D (Hsa)
- mapk14 (mitogen-activated protein kinase 14): marker via orthology, IEA based on MAPK14 (Hsa)
- ptprz1 (protein tyrosine phosphatase, receptor type Z1): marker via orthology, IEA based on PTPRZ1 (Hsa)
- cd44 (CD44 molecule (IN blood group)): implicated via orthology, IEA based on CD44 (Hsa)
- arid1a (AT-rich interaction domain 1A): marker via orthology, IEA based on ARID1A (Hsa)
- cdk12 (cyclin-dependent kinase 12): marker via orthology, IEA based on CDK12 (Hsa)
- gpx1 (glutathione peroxidase 1): marker via orthology, IEA based on GPX1 (Hsa)
- ptpra (protein tyrosine phosphatase, receptor type A): marker via orthology, IEA based on PTPRA (Hsa)
- stat1 (signal transducer and activator of transcription 1): marker via orthology, IEA based on STAT1 (Hsa)
- pmepa1 (prostate transmembrane protein, androgen induced 1): marker via orthology, IEA based on PMEPA1 (Hsa)
- mhc2-daa (major histocompatibility complex, class II, DA alpha): implicated via orthology, IEA based on HLA-DQA1 (Hsa)
- map2k4 (mitogen-activated protein kinase kinase 4): marker via orthology, IEA based on MAP2K4 (Hsa)
- tp53 (tumor protein p53): implicated via orthology, IEA based on TP53 (Hsa)
- rtel1 (regulator of telomere elongation helicase 1): implicated via orthology, IEA based on RTEL1 (Hsa)
- stat6 (signal transducer and activator of transcription 6): marker via orthology, IEA based on STAT6 (Hsa)
- il1b (interleukin 1 beta): marker via orthology, IEA based on IL1B (Hsa)

Further genes annotated to more specific terms (11):
alb cdh1 cdh3 gli1 itgb1 itgb2 itgb3 itgb5 itgb6 smo xrcc1

Disease: gastric adenocarcinoma
A stomach carcinoma that derives from epithelial cells of glandular origin.
Identifier: DOID:3717
Synonyms: adenocarcinoma of stomach; cancer of stomach, adenocarcinoma; stomach adenocarcinoma
Parent terms: is a adenocarcinoma; is a stomach carcinoma
Child terms with annotated genes: gastric papillary adenocarcinoma (2); gastric diffuse adenocarcinoma (7); gastric cardia adenocarcinoma (2); gastric tubular adenocarcinoma (2)
